Organism: Homo sapiens
Source: ChEA3 tissue library, muscle
Content: genes co-expressed with the factor in samples of this tissue

Co-expressed genes (299):
PCDH7, PKP2, TRIM24, AKIRIN1, ARHGAP42, EZR, IGF2BP3, DNAJC6, FRMD4B, ZC4H2, PTPRD, PALM2AKAP2, TBX20, CACNB2, CDH2, IGSF3, FBN2, MEX3A, CGNL1, MYOCD, DLG3, NUDT4, PCDH20, CHD4, NEBL,
PCDHA3, MACROH2A2, BMP5, KIF26B, GATA4, LDHB, MYL4, NREP, CXXC4, FERMT1, ATP1A1, MTUS2, LAPTM4B, ZNF608, NSUN7, EPB41L3, SLC8A1, XPR1, SPSB4, EFNB3, CCNJL, IGF2BP1, CYFIP2, SGPL1, DAB1,
USP51, DENND5B, DSP, PRICKLE1, SALL2, PCDHAC1, EHD4, DIP2B, EMILIN2, CORIN, FGF18, SINHCAF, RYR2, SIPA1L2, SAMTOR, MYCN, ZNF702P, PPP1R13B, HCN4, SLC38A1, TMEM163, KDM6A, PLEKHG4B, KCNJ5, POGK,
GUCY1A1, SHROOM2, TGIF2, RP11-415I12.2, CAPRIN1, WEE1, SORD, STARD3NL, ZMYM3, FAM169A, RASL11B, MACROH2A1, GRIP1, INTS6L, SORCS3, GJA3, LRATD2, REST, TNFRSF19, FIGN, GCK, PRKCZ, TJP1, CIMAP3, GGT3P,
KDM5B, EFHC2, ISYNA1, ATXN7L3B, CTTNBP2, CDH3, DCAKD, SLC39A10, FBH1, MIR1915HG, ISOC1, NINL, CLGN, RIMS3, SH3GL3, KDM1A, IRX4, NETO1, ARL5B, TMEM200C, TRPC1, GGT2P, SLC30A3, NIPSNAP1, TNNT2,
KCNMB4, ADNP2, FANCF, PHC1, PCDHA11, TDRP, PCDHAC2, MYH6, PBX3, MAGEF1, LRRC1, PDK1, MATR3, ABI2, TRH, PCYT1B, CTPS2, PRMT6, C3orf52, ERBB2, CADPS, NONO, RAB3IP, CDK14, KCNH7,
ZNF286A, SEC61A2, LIX1, FXYD6, CCDC141, MARK1, CELSR1, CDCA7L, CBX5, YWHAQ, SENP1, DCAF7, KCNIP4, MYL7, HS2ST1, PYGB, CSRP2, CCDC160, KCNH2, XRCC5, BUB1, NLGN3, ENTPD4, TPM1, GATA5,
HEPH, ERBB4, SMAD6, NAV1, VPS35, PCDHB2, MAP9, STARD4, STK26, ADGRB2, MCC, TOX, ZC2HC1A, PFKP, VANGL2, GDF11, ELAPOR2, GCNT2, ACVR1B, UNC5D, ANP32A, RP11-554D14.2, ZNF48, COL2A1, NXPH2,
EPHA7, HIC2, TUSC3, AFF2, ASXL3, PNMA8A, NOL4L, PLCXD3, TSPYL3, ARMCX6, LEPROTL1, CXADR, DIPK1B, MGAT5, ISL1, WLS, VCAM1, NAP1L3, SUCO, OGDHL, ZNF711, POTEF, ALPK2, ZNRF3, RBPMS2,
CREM, MATCAP2, EPHB3, ARMH4, PANK3, WNK3, GATA6, CNTN5, ZNF732, WAC, MGAT3, PCDHA2, GNAS, SEMA3A, CENPVL1, RP11-141O19.1, LGI2, QPRT, PTH1R, SPIN1, SMARCA1, FAAH2, HDAC2, LIN7A, SYTL5,
ZMAT4, CPSF3, GID8, CLDN6, PAFAH1B3, ZBTB5, HMGB3, RHPN2, CAND1, BIK, SKIDA1, SALL1, NAV2, DHX9, RBPMS, KIF20A, FGD6, PCDHA8, KIF21A, ERC2, DPY19L2P1, CCNJ, RBFOX2, PRPSAP2, CHMP4C,
TANC2, SMARCC1, SIKE1, TP53BP2, MAPK1IP1L, NUP93, B3GALNT1, STRBP, TMEM185A, CBL, PLEKHA8, PDE6B, DPP3P2, ZNF211, CACHD1, KIDINS220, SORBS2, DMRTC1B, BEX4, NLK, BMP7, EDNRA, LGR4, XPO5

Transcription factor: ETV1 (ETS variant transcription factor 1)
